Organism: Homo sapiens
Source: miEAA, GO Annotations indirect mature

microRNAs (46):
hsa-miR-542-3p, hsa-miR-6818-5p, hsa-miR-218-5p, hsa-miR-125b-5p, hsa-miR-6742-3p, hsa-miR-661, hsa-miR-147a, hsa-miR-6512-3p, hsa-miR-324-5p, hsa-miR-25-3p, hsa-miR-1471, hsa-miR-7703, hsa-miR-595, hsa-miR-567, hsa-miR-4701-3p, hsa-miR-324-3p, hsa-miR-326, hsa-miR-7108-3p, hsa-miR-338-3p, hsa-miR-6776-5p, hsa-miR-4313, hsa-miR-20a-3p, hsa-miR-766-3p, hsa-miR-223-5p, hsa-miR-6867-5p,
hsa-miR-4781-3p, hsa-miR-6849-3p, hsa-miR-92a-3p, hsa-miR-508-5p, hsa-miR-4325, hsa-miR-1262, hsa-miR-363-3p, hsa-miR-548t-5p, hsa-miR-297, hsa-miR-367-3p, hsa-miR-331-3p, hsa-miR-1292-3p, hsa-miR-335-5p, hsa-miR-1913, hsa-miR-6736-5p, hsa-miR-92b-3p, hsa-miR-6887-3p, hsa-miR-6720-5p, hsa-miR-6882-3p, hsa-miR-32-5p, hsa-miR-548az-5p

microRNA set: determination of left/right asymmetry in lateral mesoderm (GO:0003140)
